# CREBBP (CREB binding lysine acetyltransferase) (part 3 of 6)

Organism: Homo sapiens
Source: GTRD 20.06
Method: at least one ChIP-seq meta-cluster of the factor in the promoter, -1000 to +100 bp from the transcription start site

Bound genes, continued:
AL390760.1, USP21, EIF4H, SMG1P3, TMEM11, MIR6781, SRRM5, SS18L1, VAV3, DENND3, VCPKMT, SLC7A11, LOC105274304, KANSL2, MIR885, ENSG00000267325, GTPBP8, ODR4, SINHCAF, ZBTB48, AKAP2, TOPBP1, GMCL1, TSTD1, H1-2,
TOX-DT, NRP1, PDK3, ENSG00000232065, C8orf33, NCBP1, ZNF772, SNX14, POLRMT, FLOT2, HAUS5, PSMD8, ENSG00000196301, FOXK2, ENSG00000254481, GANAB, TIMP1, MIR6512, CENPK, ZNF549, DNAJC24, B4GAT1-DT, TCEANC, CCDC9B, LRP3,
CCDC77, LDLRAD4, AC076968.1, ENSG00000274293, RNU6-354P, HNRNPK, FRMD4B, FAM151B-DT, AC090360.1, CD180, ENSG00000279992, LIX1L-AS1, CWC27, CISD2, ABLIM1, GTF2H1, C12orf75, KLHL8, DAB2, HAP1, LMNA, NOSTRIN, RFTN1, FAM86GP, GPR107,
ZNF277-AS1, ENSG00000267082, DDAH2, RNA5SP44, FYRD1, PVT1, RFX5, EXOC4, ZDHHC4, ELF2, MTND4P21, SPHK2, Vault-3, ALG1L2, ENSG00000250762, RNFT1, XTBD1, COG7, MIR3678, PAICS, ENSG00000267980, TCF25, CEBPA, FAM149B1, GATA3,
ATP5ME, ENSG00000273407, KLHDC8A, ALDH3A1, ENSG00000283224, LOC105373974, RNVU1-21, AC007556.1, ZFAT, KMT2B, HMGN1, PPP2R5CP, LINC02029, ENSG00000215006, PABPC4, RNF26, MIR3189, NIFK-AS1, LBH, UQCRC2, C5orf52, ENSG00000257489, ENSG00000257989, ENSG00000247699, ENSG00000204456,
AC104123.1, AC007036.1, EML6, ENSG00000226435, HSPA1B, FUT4, ZNF793, DENR, TLE2, MTFR2, ENSG00000266929, AL590787.1, SNX20, U62631.1, ATP6V1B1, CCT3, RN7SKP141, RUSF1-DT, CWF19L2, LOC105379327, TMEM156, GTF2F2, HSPA12A, AOAH, NEMP2-DT,
STPG1, SLC41A1, SSPN-AS1, LRRC8A, AC015813.1, ANKRD18B, ODF2L, SNRPE, SLC25A38, ENSG00000118976, RFC4, ENPP2, MYG1, YWHAQ, TERF1, VEPH1, TNIP3, SMIM2-AS1, MIR4462, MAPK7, MIPEP, RPRD1B, ZC3HC1, AKAP9, METTL2A,
TMEM42, COQ8A, MRNIP-DT, SLC4A2, ZNF37A, ENSG00000244879, EGFL7, LINC00467, BATF2, SLC68A1, LYN, SHARPIN, ALAS1, ZBTB43, ENSG00000228352, UBR2, LENG9, PUM3, ENSG00000241641, SNRPA1, MCM6, SLC75A1, CWC25, KCNV1, MTMR12,
ADPRH, DNAJC14, ULK4, METAP2, BYSL, RTP4, ENSG00000264070, NOD1, PDCD6, SMC4, ENSG00000254536, PHF2, AC067930.3, CDK14, HYI, PQBP1, EFR3A, CPA4, ENSG00000184220, ERMARD, FSCN1, MIR4505, MED15, DPPA4P2, ENSG00000240216,
FAM117B, PCOLCE-AS1, RNU6-92P, UBE2I, AC009630.2, CD99P1, SMARCAD1-DT, CNOT8, DCPH1, ENSG00000248278, FAM91A1, MPHOSPH9, TOR1AIP1, IL4I1, AC008608.2, ENSG00000228293, TLN2, TXNL1, ZNF254, BLMH, RASAL2-AS1, MRPL55, CROT, NDUFA3, PIGC,
NFKBID, SPACA6, PKHD1L1, AC084018.2, LAT2, MBD6, MARVELD3, TMEM14B-DT, LINC02404, MROH8, ENSG00000272269, SAP30-DT, PCM1, ABL2, SLC38A9, RN7SL38P, NRROS, GMNN, ASXL3, AC243585.2, FGFR4, MOAP1, ARSB, TMEM86A, RNF166,
ZNF875, ENSG00000233098, AC108488.1, FRG1CP, H1-10, MIR4710, DDIT4-AS1, BCKDK, CDC5L, COL9A3, ADAD2-AS1, AMDHD1, YAF2, MT-CO1, ENSG00000227262, ID3, ZNF335, PKN2, POLR1C, ZNF701, NUP54, MINDY2, ENSG00000272662, ZNF721, TRAJ23,
CIRSR, DNAH7, C12orf57, AC100778.2, G3BP2, TM7SF3, ERLIN2, GLMP, UTP25, TMEM260, ATP8B4, PKMYT1, CDPF1, QRSL1, ARHGAP42-AS1, ENSG00000236107, AC008894.1, MED28-DT, AGK-DT, RNA5-8SP5, DBNL, PHF12, MSANTD3, AC113418.1, ATXN7L1,
PET117, AMZ2, LINC02454, PFKFB4, AP000255.1, BUD23, KPNA2, IFFO1, ITPA, ALB, TACR2, NDUFA12, CPM, IL31RA, PCBP2, DCXR, AC008641.1, TMBIM4, TMEM160, IL12B, NKILA, ENTPD1-AS1, NEDD8-MDP1, SNRPB2, GPHN,
VMP1, ACTA2, ENSG00000241907, NR2C2, THAP9-AS1, ABCE1, ENSG00000228043, AF131216.4, DNAJC3, CISD3, PLXNB2, OGG1, CHD5, DVL2, RNASEK-C17orf49, ENSG00000270607, LOC124900430, UBE2L3, LINC03014, AKTIP, MAZ, SHOC2, SOS2, RAC1, LSG1,
ENSG00000270299, ORAI3, MMS22L, ZNF346, TMEM30A-DT, UBE4A, PWP1, ENSG00000279035, TAF5, SESTD1, SKAP1, PRIM2, EP400, ELAC1, LOC105369167, CBX1, MMP11, MIR3939, NMD3, CEP350, PHB2, TCIRG1, LPO, MIR4492, CLIC4,
TRAK2, LINC00940, PPT1, ZHX3, AC009126.1, RFC1, LOC105371279, ENSG00000280717, ZNF7, TUFT1, AC024575.1, CCNC, CPT1A, MAML3, RAP1GAP2-AS1, AL034428.1, WDR83, CIART, RALBP1, LOC101928782, PTAFR, EAPP, RRS1, ENSG00000271040, THEM4,
BEST1, AC009961.1, PELP1-DT, ROBO3, MCTP1, POLR2J, RNF8, AKAP1-DT, MIR4422HG, UQCC1, ANO9, PHACTR2, LOXL1, SEC63, MGAT4B, AC114271.1, CTSB, CNOT10, GRHL2, DBNDD2, KIAA1328, RPIA, CHD4, CTNNBIP1, RAB20,
ENSG00000224063, ENSG00000250815, ENSG00000230385, LINC01711, ACRBP, CORO1B, NRF1, COA4, AC087749.2, STIMATE-MUSTN1, PHLDA3, ZXDC, RN7SL371P, HOXC10, BAP1, XYLT1, ENSG00000236677, KHSRP, TEX30, WASHC5, SF3B1, ENSG00000283440, NCAPH2, IFT74, CCNQ,
PPFIBP2, FBXW9, TBK1, ALOX5AP, RABEP2, CAP1, AC005614.1, ENSG00000259595, M1AP, ENSG00000225762, ABCA7, ARPC4-TTLL3, ENSG00000229559, ZMPSTE24, BAX, TNKS2-DT, IGF1R, EPS15-AS1, ENSG00000249189, MAGED1, IGLV5-45, FDX2, MTMR7, MTHFD1, HRCT1,
ENSG00000225039, SMAD3-AS1, SAR1A, ACP3, FDXR, SEMA6A, PLCD3, FSTL4, CYCS, ABHD11, ZCWPW1, DACT3-AS1, PSMB8-AS1, AL691403.2, PGAP2, LINC01567, AC121338.2, EID2, KLHL11, EEF1AKMT3, TRAJ47, USP40, ENSG00000260669, REV3L, ENSG00000261485,
CFAP54, LOC101928565, AL590609.3, FAXDC2, AL121985.1, MRPL41, TRAV22, ENSG00000270708, DNAAF10, LRFN5, MPHOSPH6, ZNF385A, ATPAF1, EXOC1, SLC37A2, ENSG00000188280, ENSG00000264000, STK17B, FPR3, SPG11, PLGRKT, GOT1-DT, ZFP69, CNOT6, AC133961.1,
MARCHF6-DT, ENSG00000280186, ANAPC4, TRAPPC6B, SLC25A40, LRRN4CL, RALGAPB, APEH, FGD6, STX16, SPRY1, AC093010.2, KAT5, TNFSF4, LOC105373418, ENSG00000255992, KCNIP3, RPL39, TBC1D25, INTS14, RNVU1-4, AC051619.6, UGDH-AS1, TNS2, EPAS1,
MUC6, LINC01778, PPP2R2A, COX4I1, FAF1, ANKRD20A5P, ENSG00000228956, FOSL2, RAB3IP-DT, TNRC6B, ENSG00000225981, CDIP1, TOMM34, SENP5, EML4, PSMA3, ENSG00000233529, AGGF1, AC008750.5, EPHA5-AS1, RNA5SP283, HECW1, LDHD, SUMO1, ENSG00000279753,
FPR1, CLASP2, RPGRIP1, IZUMO2, ATP2B1, ENSG00000258691, MYEOV, ACAP1, PARP9, PNMT, UBE2T, SRC, SNORD60, LINC02724, RGS12, LXN, SLC60A1, STRN, ACTR3C, COMMD6, CCL5, MPEG1, ENSG00000230918, SNX18, HLA-E,
TRIP10, HEXB, DUX4L17, AC084871.1, TBC1D22A, AC015802.1, PLPBP, LOC107984643, AC027601.4, TRAJ51, USP34, ENSG00000142539, AL354919.2, PITPNC1, NEURL2, ENSG00000252211, BCL2L2, SOX12, LINC01774, PRPF6, CLMP, FGD4, SMCHD1, MTRES1, PLPPR5-AS1,
RNA5SP155, PARL, NEMP1, TAFAZZIN, AC006026.3, MIR153-1, AC087752.3, UTP23, RAB29, MAMSTR, IGKV1-27, UBA6, TRBV14, YARS2, PTPN12, TAF5L, RASL10B, ORC5, NPHP3-ACAD11, ENSG00000256594, CCDC107, PDCD4, MCL1, AC008676.1, LINC02985,
ZNF224, GTPBP3, DOCK8, DNAAF8, PMVK, ENSG00000265818, CD28, FKTN, RETREG3, DOP1B, ENSG00000235058, AC007923.4, ENSG00000261886, FANCM, MOCS2, ENSG00000258741, PEX14, SUSD1, ADISSP, TOM1, MIR7848, OTULIN-DT, PTCD3, FMR1, SOX9-AS1,
ENSG00000223546, RN7SKP9, PPP1R35, GAA, ENSG00000233516, ENSG00000268711, WBP1, P4HA1, ENSG00000278982, PKM, NEPRO-AS1, FLT1, CEPT1, ENSG00000280890, VPS13B, SLFN12, CDK1, TIFA, NPY6R, SNAI2, BAIAP2, DDX3X, MTMR2, SNHG20, LRRC37B,
CDCA7L, VAV3-AS1, GEMIN5, LINC01619, ACADL, DGKI, USP38-DT, TM6SF1, MTLN, BLNK, AC005696.2, SMIM1, ATG5, ENSG00000276185, WWP1, ATP2A2, TRIR, FMC1-LUC7L2, ANAPC15, ZNF202, ATP1A1-AS1, UBFD1, SLC39A11, SMYD5, C6orf47,
SORBS2, HCG20, SAYSD1, LPP-AS2, CCDC13, ZNFX1, NPEPPS, TRMT11, AL031670.1, PIMREG, LOC124900423, RASSF3-AS1, RAPGEF4-AS1, IQCN, FAM171A2, SLC5A3, ATG3, LINC01102, TOR1A, ENSG00000270330, SRP72, ENSG00000272282, ENSG00000258446, IFT46, TRGV7,
ENSG00000214812, ENSG00000281501, TRDD3, GPT2, ENSG00000245694, EIF3F, RPS6KA4, ENSG00000251445, THAP12, TCP1, EYA4, MFSD2A, ZNF282, SLC28A2-AS1, RAD9A, TMEM41B, ENSG00000229228, RPS2P37, ESYT3, AL137024.1, LINC01022, SRA1, ENSG00000254678, SNORD101, KRABD2,
GCSAM, ZNF624, RRBP1, MINPP1, ENSG00000250222, PPIL1, ZNF568, ENSG00000263370, CCAR2, CHMP1B, ENSG00000253669, PIK3R2, ENSG00000227634, CARS1, PPM1F, ZNF503-AS2, AL139123.1, ARF6, EHD3, MIRLET7I, YRDCP3, CCDC88C-DT, POLD4, AP000350.5, EFHD1,
TMED5, CALCOCO1, AC021491.1, TMEM105, PATZ1, TRABD2B, AL031432.3, ENSG00000253133, PCF11, PDE4D, PNISR, ENSG00000266844, CELF3, PPIEL, ARL4A, SACM1L, APLP2, CPVL, XRCC1, EMILIN2, RN7SKP55, AASS, EFCAB6-DT, CCDC82, ENSG00000196951,
AC100791.3, HSD11B1-AS1, SLAIN2, S100A3, NQO1, LINC02014, PALMD, H2BC12, ARL8B, PHYHIP, SARS1, ENSG00000255198, RPL34, AP001922.6, EXOC8, CHMP3, SSR2, ZSCAN21, WDFY3, CST5, RASAL2, AC136475.5, NLRX1, XRRA1, CDC50B,
TMEM69, TRIM21, ENSG00000230310, AC117383.1, MACROD1, DNAAF4, SCAT1, ENSG00000267990, POLR3B, CRLF1, ADAP1, SCG5-AS1, PLOD3, AC022182.1, ADAMDEC1, DCAF13, LOC105371129, ABCB11, ENSG00000250508, HARS1, REL, SMG1P1, MCM8, CHRNA1, DDX27,
ENSG00000232104, AKR1B1, SRPRA, PLSCR1, HIST2H2AA3, SNRNP25, AXDND1, FUBP1, SLC3A2, AC008686.1, POGLUT1, TRAPPC10, ENSG00000268266, AL049780.2, FLII, ABCB10, RNVU1-6, ENSG00000270202, MRPL40, TINF2, AC027373.1, RNF14, PIK3CD-AS2, IRF2BP1, AC008764.7,
CD163, SHROOM2, ARL6IP1, ENSG00000257433, ENSG00000261071, ENSG00000213148, ADGRL1, FOSL2-AS1, CIAO1, RBM6, LITAF, ANKRD13D, CDC73, GALNT3, IPMK, KARS1, ATP6V1C1, ENSG00000270604, HSP90AA1, RABL3, SNORA13, LTA4H, PEG10, ENSG00000275386, SEC16A,
APOE, SLC39A13-AS1, AKT1S1, TMEM44, AIF1, ENSG00000273272, AC135050.4, PREPL, PPM1K, AC001226.1, RIMKLB, CTSH, AC110285.6, HAPSTR1, ENSG00000225446, PAFAH1B2P2, MPI, HLA-DMB, DXO, NAA38, TNFRSF10B-AS1, ENSG00000231550, AC008736.2, RPP25L, NT5M,
TSPAN13, KRAS, ENSG00000237797, HSPD1, HTR3A, ENSG00000231170, RNU6-919P, WDR45, FBXO24, NME1-NME2, ALOX5, HINT1, NOL11, ENSG00000270761, SMU1, RPS15A, KLF13, SLC25A3, FTH1, TTC23L-AS1, EIF5A2, TMEM183A, SHFL, ENHO, LEFTY2,
ENSG00000227702, LRRC58, CHD9, LRRC32, ENSG00000275461, AC093459.1, RBM27-POU4F3, RNF123, OGA, AP3S1, ENSG00000231643, CCNG1, TASP1, TSPOAP1-AS1, EIF6, RECQL5, BRMS1L, IWS1, ENSG00000271099, AC079313.2, SAP130, ENSG00000277496, ERO1B, TTK, RHEBL1,
AC005256.1, COX8C, MDH1B, MVB12B, P2RY14, LOC105372988, ENSG00000271949, ATP10D, GALNT9, MRPL9, EMC8, ZNF552, ZER1, MED31, ENSG00000260213, DDX42, TMCC1, RN7SL108P, WASHC2A, LMOD1, DAD1, RAB7B, CTSC, LTO1, EGR2,
IGLV3-6, ENSG00000255292, LOC105369885, HECTD1, FZD3, LINC01960, MICA, DDR2, POLR2E, ENSG00000188223, TCF7, CKLF-CMTM1, RRAGC-DT, LINC01623, NFKBIZ, CDADC1, MYO10, ABCD3, LINC00635, TAF13, KLF3, SNX17, ENSG00000250299, AC012358.3, OAS1,
ENSG00000243280, PCED1B, E2F8, CYP20A1, SMIM7, BMF, MOB3A, TP53I13, SPCS2, ENSG00000227413, RPS3, PDIK1L, RPS6KA5, ENSG00000254240, AL136115.1, MAP3K2-DT, MS4A7, TXNRD1, LYRM9, TAF1C, SEC31A, ENSG00000235911, PRKCD, SAPCD1, TDRD12,
ENSG00000237436, MAX-AS1, OR2F2, ENSG00000267228, ZCCHC8, AP000864.1, RAET1E-AS1, CLPTM1, PSMC4, HEMK2, H2AC15, TEX2, KRCC1, NDUFAF2, ENSG00000256073, AC016831.1, ATF6, ENSG00000255835, L3MBTL3, RHOF, SNHG31, RTRAF, SYNGAP1, ZNF84-DT, TRAIP,
PSMD10, ZNF792, RBPJL, VPS33A, UBQLN1, GUK1, PAQR3, ECI2-DT, LINC01010, CHKB, AC118755.1, AC018521.3, ENSG00000270149, SLC7A6, MGC16275, CDH13-AS2, ZNF446, ACTR1A, ENSG00000267001, MTND4P24, ENSG00000255236, SCRN3, AL137802.2, STAP2, ENSG00000229097,
DHRS4L1, DTWD1, LSM14A, PHYKPL, CD200, PIGX, COL6A4P1, EPHB6, DHRS4L2, ATP6V0CP3, H2BC3, STXBP5, AVL9, ENSG00000268186, ENSG00000273189, AAAS, SRD5A1, SYNGR4, SUGP2, SAP18, RNVU1-22, GCC2, ATP6V1E2, ZNF295-AS1, NMRAL2P,
EHD2, RAB10, ENSG00000254275, RALGAPA2, NDUFB10, ADCK5, UBE2D3, ME2, ECSIT, SQLE-DT, LINC01483, RNF5, GEN1, TTC19, RNVU1-14, NOP58, AL138831.1, MTCO1P30, SLC7A7, CDC23, ENSG00000267446, AC064807.3, AC242426.3, SBDS, AFF4-DT,
PPIL3, UACA, UBE2B, SNHG17, MXRA7, GDPD4, BAK1, DIMT1, ANGEL2, SMOC1, UBE2M, VANGL1, CFDP1, AL590705.1, ACADS, ENSG00000230312, USP7, EYA1, VPS52, BET1L, RICTOR, RNU6-1096P, DUS2, DESI2, ENSG00000245526,
PTDSS1, SOWAHC, SNED1, ENSG00000233117, LOC124900268, CEP44, HMCN2, ATP1B2, MT-CO3, MZT2A, PMP22, ZNF747-DT, TMED7, TSPAN10, AL583722.2, ENSG00000279033, ENSG00000278993, KAZALD1-DT, ZFYVE1, ENSG00000283299, IFITM1, RN7SL75P, MTMR10, ENSG00000223768, SLC26A6,
TAB1, PAN3, AP000892.1, MED18, LINC01484, ZNF143, USF1, RPS2P46, LINC01504, MROH6, CCDC71, NRG4, DNAAF4-CCPG1, DMAC2L, MIR5708, SEC14L2, ENTR1, LAMTOR4, WWTR1-AS1, SLC25A25, OTUB1, MAGT1, ENSG00000211678, IL23A, LAPTM4A,
ERCC6L2-AS1, LYRM1, RNU6-841P, LOC100132078, CLCN6, AC073896.4, PIWIL2, UNC93B8, NCOA5, CYTH4, WDR3, MIR4453HG, PNO1, SHC4, ENSG00000261226, AC126696.1, MTCO2P23, TNKS2, FLT3LG, S100A13, PARPBP, TAF1A-AS1, FYN, PDE7A, GABPB2,
PIK3R4, SYN1, LPCAT1, VPS37A, MSN, INTS6L, ENSG00000215838, DNAAF19, ZNF432, ENSG00000263096, CEBPZ, LPGAT1, AP001432.1, COPB1, HAGH, ENSG00000202249, TMEM134, IQGAP2-AS1, TENM3, TLR4, ATP5F1B, LINC02243, ACO1, NHP2, PRKCZ,
NME9, TUBB4B, AL391262.1, N4BP2L1, UROD, NIPSNAP1, MED7, ENSG00000260101, PLK3, RCC1, IL17RA, ZNF474, NCEH1, SRSF3, SNX6, TSC22D1-AS1, SPECC1L, LINC02569, MIR4471, NIPAL4, MIR6747, CASZ1, RNF144B, AC007991.2, DHFR,
ZSCAN12, ENSG00000170919, AL365295.1, TGFB2, SLC37A3, ENSG00000226510, ENSG00000283201, PARP14, LIPT2-AS1, ANKIB1, AP1G2, TRAPPC6A, ENSG00000283586, VDAC1, CENPT, ARMH3, RPL36AP14, CNPY3, SQLE, AC092295.1, HNRNPA3, ENSG00000267375, PPME1, UVRAG, RNF141,
MAK, FGFR3, SNRPB, CDC25C, MT-TY, BLTP3B, FAR2, TTC31, SIRPA, LINC02716, OR56A7P, SYMPK, PTDSS2, ZMAT5, AARS2, IDH1, ENSG00000234713, RAB31, GALT, ENSG00000250400, LOC105371773, NRAS, AC025259.1, ENSG00000259171, CREB3L1,
SLC25A15, CBL, TTC28-AS1, ENSG00000256206, TMEM167B, POLR1H, RAB37, EPB41L3, TCF4, AC017076.1, N4BP1, CARS2, ZNF267, SPOP, LINC02609, PDIA6, ENSG00000260861, DPYSL2, AC091132.2, PSMB5, BANK1, VWC2L, HMSD, ECHDC1, NUTF2,
PKIB, ENSG00000273154, MKLN1, NKAPD1, CHEK1, AC087289.5, RAB5IF, LIPE, MCRIP1, CUBN, ENSG00000249852, MIR132, TBCEL, IL10, TNK1, ACKR3, ORMDL3, SUGP1, AC138123.1, ANKRD36BP2, MFF, ITGAM, ITPK1, PYM1, LRFN4,
FLNC-AS1, POLR1G, ZNF236, VASN, SH2D3A, DENND2A, INPP5A, PKD1L2, UNC79, H2BC7, HCN3, FFAR2, CFAP43, ZNF532, RN7SL2, TNFAIP6, ARHGAP27, EIF4E2, CHPF2, MRPS25, AL109811.4, ENSG00000245468, CUX1, CCDC51, ENSG00000274798,
AC107884.2, MTHFS, PRR12, ENSG00000247993, AC016737.2, PARVB, HOOK3, LRRC56, EPOR, SLC8A1, RAD21, FUOM, CUL7, NOL10, BDKRB1, AC006449.6, AL596094.1, ARL11, LINC02642, GPR176, PITRM1, TGFBI, CENPS-CORT, LRRC59, ERAL1,
SERPINB9, ENSG00000229291, KXD1, CCNB3, CYB5D2, AURKAIP1, CFAP92, MRFAP1, KDM2A, UTP3, ZNF514, SLC43A2, TMEM178B, ALKBH5, ENSG00000236456, GCNT2, TEF, GFI1, WDR11, SLC25A44, ZNF740, AC087741.1, CLECL1P, TLE1, FOXN2,
AL008718.2, CAP1P2, DGUOK, TRIM3, SART3, CPLX1, OR1F2P, SFR1, MT1X, SLC10A7, IL1RN, AL645465.1, TTC9, POMT2, TMED1, CNIH4, SLC12A1, SCAND3, AC090826.2, ENSG00000258153, CKMT2-AS1, TIAL1, NEO1, SERINC4, POP7,
AP002815.1, PSMA1, SPATA1, DIAPH1, RLIG1, KIF21A, LINC00945, MIR6089, GLIPR2, SWT1, PDF, FCN1, AC139530.1, ENSG00000278330, TCTN1, BICRAL, ENSG00000272853, BACC1, ENSG00000279628, NOXO1, RB1CC1, LINC00620, IGF2R, RNF31, ENSG00000230212,
ABT1, MDH2, AGMO, ZNF141, TARBP1, GOLGA4, COG2, MRPS9, KDM1B, INPPL1, STEAP1B-AS1, ADCY9, ISCU, ITGB1, PXN, PRKAB2, ENSG00000255267, SNTB2, REM1, LAS1L, PEX1, ENSG00000276718, NFIC, FNDC5, ENSG00000256966,
SMG7-AS1, LINC01978, DOCK2, PFDN5, DOCK10, ENSG00000267952, AP3B1, TXN, TCF19, MATCAP2, LOXL2-AS1, MYO7B, RRN3, HMGN1P15, ENSG00000283403, ZDHHC7, CCDC7, LINC00910, MTERF1, ENSG00000145835, TTLL12, STAMBPL1, CSTA, MT-ND6, MTND5P11,
CPQ, ACTR3, MLKL, TOR4A, ZNF789, RABGAP1L-AS1, R3HDM2-DT, SESN3, CLDN14-AS1, ENSG00000228512, INTS13, CNKSR2, ENSG00000273596, UTP6, SYNJ2, SLK, RCCD1, CEMIP, PHLPP1, INTS10, LSM2, JDP2, OCIAD1, SYBU, MTCYBP35,
DICER1-AS1, RNVU1-2, ENSG00000272476, TRIM38, SCG2, NR2F1-AS1, SPOCD1, ENSG00000234717, CASP2, AC027335.1, EMC6, PCNA, RNU2-6P, GALNT4, BEND6, KDM5A, CANX, WFDC21P, AASDHPPT, XXYLT1, AC109464.1, CIP2A, SLC51A, COPA, TMED4,
ENSG00000228161, TMEM184A, LCE3A, MTCO1P12, UTP11, RABEPK, RTL8C, AP001107.5, ELP6, MRPL2, TMEM271, PITPNA, AF064860.1, FAM43B, RPL26L1-AS1, GUCY2D, HLA-DRA, SMIM19, BCDIN3D, MGAT5B, CFAP69, AIG1, PRC1, PNLIPRP2, RPS6,
AL139035.1, ZNF513, IGKV1D-8, ENSG00000269014, FBXO32, MYO1C, SEPSECS, CRYBG3, CHRNA7, CALHM6, RGL4, CDK5RAP1, HYAL2, VCF2, PNPLA6, ABHD4, ARHGAP17, ENSG00000176659, SRBD1, ZBTB44-DT, LIN9, ZNF605, SRPRB, DDX60, ATF6-DT,
ENSG00000266904, NFU1, DCK, MAN1C1, PACS2, HOXA5, ZBTB7B, ADD3, REPS1, LOC100419293, AC009686.1, KIAA0586, PIK3AP1, ACIN1, SRRM2, SEL1L, ACOX3, NEK2, IRAK4, OR5BC1P, NPM3, MUC1, CREB5, RPL34-DT, TM2D2,
LOC100289230, THAP5, AC004257.1, ENSG00000225205, WDR82, ENSG00000249572, ENSG00000279229, ITGAV, ENSG00000255872, ACBD4, ENSG00000250349, IPCEF1, OSCAR, ZNF692, ATIC, COL6A3, OARD1, COQ10B, ZC3H10, AC093152.1, C7orf57, OSBP, DRAM2, SNHG4, TECTA,
ENSG00000259984, ENSG00000248727, ATP6AP1, DDX19A-DT, KIAA1191, PIM3, RBM48, AC015912.3, E2F3, ENSG00000258376, RTF1, FAM43A, MTND1P15, CNPY1, WHSC1L2P, MRPL57, GMPR2, BBS7, AL669970.2, PIK3C2B, SF3B6, SMURF1, TM7SF2, NINJ1, RAE1,
POLR3E, MYCL, DYRK1A, UBTD1, MAP3K9-DT, AP001269.4, DDX60L, CHROMR, CPEB2, ENSG00000227706, CD80, SNORD95, AZIN1, PAX5, CREG1, ENSG00000278962, PGAM1P6, SDC4, MIR762, COMMD1, PSMG3-AS1, WDR35-DT, UHRF2, ENSG00000152926, PINX1,
CEP250, ZCWPW2, TSPOAP1, KNL1, CYP39A1, ZNF414, PBX2, TEAD1, CAMK2N2, MED6, COA6, ENSG00000166272, LINC01402, ZNF561-AS1, XPOT, EFHB, TAF9, MFSD11, PLEK, MCCC1, PMS2, AC007881.2, RN7SKP190, TRIM11, ENSG00000229388,
NEXN-AS1, HDAC9, SFSWAP, MLC1, PIP5KL1, MYO1A, HNRNPAB, PROS1, RNU4-57P, GPN1, RPS3A, ALKBH8, USP11, ICAM1, CPT1B, AL137856.1, NIBAN3, PCBP4, PLEKHO1, AL158211.3, ENSG00000205056, ARHGAP42, TCEAL9, TMEM123, KIRREL3,
TXNDC11, SNHG32, TRIM52, TRIM37, MTHFD2P7, ENSG00000251670, FBXO30, PIM2, MSX2, C17orf75, IGSF8, SKIC2, ZNF473, SNIP1, CZIB-DT, DSN1, AC009411.1, CASP4, EIF4EBP3, DIS3, TMEM161B, AC022007.1, CRNKL1, SYT17, VWA7,
FZD2, EID3, ENSG00000226954, ENSG00000270591, ENSG00000246334, ZNF891, ENSG00000181135, SHISA5, UQCRQ, LINC01392, SECISBP2L, SQOR, ENSG00000235790, SGF29, ENSG00000275294, CYREN, AGPAT1, ENSG00000263873, LRIG1, SNRK, HIVEP2, ZNF433-AS1, ENSG00000233747, UBE2F, CCDC18,
CAPN12, HLA-F, KAT7, ELL2, GAB3, H2BC17, ARHGAP31, TMED10, C1orf50, KHDC4, BTN3A3, TMEM11-DT, CYBA, SNTB1, ZNF805, ENSG00000272277, TNK2, LOC100130612, RND2, ENSG00000274322, TIRAP-AS1, KYAT1, SMARCC2, RN7SL30P, SLC25A46,
LRP11-AS1, AMPD1, AC016257.1, RANBP9, IGKV1-8, ENSG00000246323, LOC105371824, LOC124901619, CHEK2, ENSG00000268267, LOC105374461, XNDC1N, JAKMIP1, PFAS, PTAR1, AC009118.1, KIF12, KIF17, ENSG00000260249, MICAL1, ENSG00000279422, LDLR, GRIK4, PGM3, ENSG00000258793,
SGO2, AL121761.1, AL008636.1, MIR4458HG, CD72, TPCN2, SEMA6C, NOC3L, ENSG00000235513, PPP1R14B-AS1, AP005137.2, ADAMTS9, BHLHE40-AS1, SPTBN4, RNU4-9P, KIAA0319L, NUDCD1, PATL1, TRBV29-1, EED, HAVCR2, ELP4, HCG18, LINC03017, AC008667.3,
MND1, ANGPTL6, AC068898.2, PHF14, USP53, MORC2, HR, AC008764.6, GVINP1, STIL, SMIM10L1, WNK1, ENSG00000276706, VARS1, CTU1, ARHGAP10, POU6F2, AL645608.8, ENSG00000267278, SNORD2, ENSG00000215478, TNFRSF13C, LRRC49, CCT8, SLIT2,
AHCYL2, DTD2, USP12, AC004156.1, PPP5C, SF3B3, ZNF622, AC245014.3, LGALS8, CIMAP3, ZNF839, RAP1GAP2, KMT5C, PFDN2, TP53TG1, ZBTB14, TMEM269, ADD1, RAB3GAP2, ZAR1L, MAPK6, AC091814.1, TMEM63A, ENSG00000272162, DPEP2,
AC136475.4, TMEM231, GARS1, TMEM87A, TBX20, AC005736.2, SF3A1, DPH6-DT, TOLLIP, SLC18A1, ADCY3, TTLL3, EXTL2, AC006483.2, GSTCD, TTLL13, AC069213.1, RNU6-47P, EBF1, GATA6, TFPT, ACSF2, MDFIC, ENSG00000249590, CAV2-DT,
ABCC10, PEAR1, CFAP206, TNFAIP8, ZFP37, TTC6, FAF2, CRPPA, DIS3L-AS1, ADGRG1, CAMLG, AL137779.1, CXXC5, HSP90AB1, NUSAP1, ENSG00000249740, FBXO4, C8orf58, AL117379.1, GGA1, TMSB15B, SVIL-AS1, PSMC6, DCDC2B, RBMS1,
B4GALT5, DDIT4, EHHADH, SZT2, GLDC, ENSG00000277444, ENSG00000223635, C8orf76, NMT1, EIF3J-DT, IFIT5, RELA, MINDY1, EHBP1L1, INAFM1, WDR43, AC135048.3, CARD16, RHBDD2, AC104961.1, DNAJC21, SH2D3C, RPL13, NENF, DNAI3,
ENSG00000220483, ENSG00000237054, NDUFAF3, NOL4L, HNRNPD, AC133065.1, SDHAF3, NACA, MMUT, SUCNR1, SEC22B, RPL12P22, TRADD, ZSCAN31, ANAPC16, OSBPL11, IFT140, MAN2A1, CCDC102B, MRTO4, ENSG00000237352, TMEM131, ENSG00000253924, FCGR2A, VPS4A,
ADSS1, CLIP4, RPL12P12, SLC35A2, NCOA2, SLC16A5, STOML2, LOC105378933, LRIG2-DT, ZFPL1, NOPCHAP1, OR10J6P, NR6A1, PARG, ENSG00000254791, ANKUB1, DAGLA, PPCDC, ENSG00000206145, LOC105376805, CTLA4, DYNC1H1, CA13, AP003119.3, SDC3,
ZDHHC21, AC008734.2, ATP6V0E2-AS1, ENSG00000227054, RNA5SP21, AL133268.3, C2orf42, KIF27, HIF1A-AS3, EPDR1, TRAJ27, MUC12-AS1, CDC34, MT-ND4, EFCAB5, AC119396.1, ENSG00000283515, PPT2, AC004869.2, TUBE1, TRAF1, HEBP1, RNPEPL1, ATP9B, ERF,
EFCAB13, IFT88, LOC124901189, INO80D, STEAP2-AS1, AC011498.3, ENSG00000259943, ENSG00000272170, SNORA21, REXO4, ARL14EP, MITD1, RNU6-826P, SERINC3, RNF10, ENSG00000259867, MIR7-3HG, RTCA, ELOF1, ENSG00000244167, KMT2D, ENSG00000255508, LIN52, SNX25, RAB5C,
OMA1, KDM1A, LOH12CR2, MRPL44, KIF14, COMMD2, ZBED3-AS1, AC048341.2, AL591845.1, TAF8, GOLGA2, BRCA1, ENSG00000256721, MTG2, ENSG00000261420, MARF1, DHPS, ERCC1, RO60, GCHFR, IGLL5, LAMTOR5-AS1, POLA2, ZSCAN9, ZNF862,
SNHG5, ASF1B, PRKCQ, SHOC1, APOBEC3B, H3C7, ENSG00000272146, AMOTL1, DTX4, CACNA1D, IZUMO1, MED13, CD4, LINC01572, ENSG00000231544, CHSY1, MAP4K4, SNRNP200, H3C9P, YIPF1, IGKV4-1, ZNF106, AC020891.1, ENSG00000283563, ENSG00000203804,
IGKV3-20, KIF15, CASC11, PROCA1, RHEX, TIGD7, TRA2A, DDB2, F2RL1, ADAMTS7, ENSG00000169093, PI4KB, CLEC2D, SHF, DCAF6, AC020765.2, TRAJ43, RNASEH2B, VRK3, ENSG00000269038, LOC105372424, SULT2B1, ATP7A, ENSG00000270839, ENSG00000218180,
GPBP1L1, CDKN2D, PIP5K1B, EMC2, NXPH4, AL359182.1, C19orf38, SPSB3, WIPI1, TREML2, H4C5, TMEM170A, AC108134.3, LOC101928053, LARGE1-AS1, TSR1, OSBPL3, FALEC, CDR2-DT, AC016168.1, FIGNL1, NBAS, NIPSNAP3A, TAP1, BLZF1,
TUBB2A, ZNF593, H2AZ2, ZNF425, ENSG00000237753, ENSG00000226856, LOC105371734, ENSG00000250600, KU-MEL-3, TBC1D20, EHD1, SNRPC, MTND6P4, ENSG00000276784, OPRL1, WWC2-AS1, PREX1, RNU2-63P, ZNF600, TCF7L2, LMO7, ZNF292, TERF2, POLR2F, ENSG00000233937,
RPL9P24, AC107463.1, JPX, CFAP298, PLCL2, PSMG1, NUDT13, ARPP21, PRKAR2A-AS1, ELOVL1, LOC107984377, AEBP2, TMEM68, LRCH3, RPL6, GTF2E1, MASP1, CUEDC1, GTF2IRD1P1, RNF168, DARS1, AL021408.1, MTHFD1L, AC026470.2, PHF20,
DIAPH1-AS1, ZNF576, LRRC20, SIGLEC7, LINC01914, ZSCAN30, ZNF850-DT, ENSG00000225078, SCIRT, NQO2-AS1, PHLDB3, HOXC11, CRYGS, RNF186, AC106037.3, TMEM179B, TP53INP2, PABPC1L, ENSG00000231086, PPM1B, NIFKP8, ABHD17B, LINC00926, NEDD9, ENSG00000174840,
ARL6IP6, UBE2F-SCLY, EHD4, BST1, LINC01537, SLC46A1, SOCS4, WDFY1, ENSG00000265257, CFAP161, ATG14, CCDC169, NLRC4, RPL37P1, ENSG00000259677, GOLT1B, ENSG00000259251, AC079171.1, EOGT, ZNF79, MAP4K1, EZH2, ODF2, SLC2A3, ACTB,
STK40, MIR634, ZFYVE16, AC068790.2, KCTD15, USP48, BCAR1, TDRKH, DMTF1-AS1, SVIL, DBR1, LOC646548, XPOTP1, EPS8L1, EHMT1, SHISA2, AP003068.1, HK1, ACVR1, RNASET2, ZNF225-AS1, FBXW8, ENSG00000231188, EAF1, MIR1298,
CSPP1, RBM7, GRIK1-AS3, TRIM11-AS1, SDSL, ATP5MG, FARS2, GID4, EEPD1, KRABD4, ENSG00000233247, PHF11, OXA1L, COX19, MS4A6A, IGLV3-19, SLAMF8, BRD9, CHKB-DT, ENSG00000280277, PTGES2-DT, DCAF8, SLC23A2, FBLN1, SARAF,
NDUFS1, UAP1, AC022154.1, NINJ2-AS1, ENSG00000264772, STAU2-AS1, INTS6-AS1, UNC119, ANKRD36C, SATB1, PGD, SRP19, MRPL3, MOSMO, NT5DC3, ENSG00000255968, LYG1, FSCN2, NUF2, ENSG00000186448, ENSG00000215464, INTS9, FAM216A, EBF4, TAOK2,
AC122688.2, RAB11B, RPL13A, CORO2B, PDE6D, LYRM7, METTL18, TRMT1L, CCL17, UTP15, GALNT1, SAXO5, MADD-AS1, MSMO1, GIMAP5, TFR2, MPHOSPH10, LOC124900193, MEMO1P4, ENSG00000225098, AC084291.1, ZC3H12D, AC008543.5, SDCBP, AP001437.1,
HRAS, CCT5, MDS2, AFG3L2, RN7SL160P, CLP1, AC107398.3, TRIP11, EPS15L1, SNORD48, ENSG00000235121, TOPORS, DSTYK, ZNF132, MIRLET7F1, POLR2J3-UPK3BL2, NBR1, TMEM243, NKAPP1, ENSG00000272081, AC087623.2, TTC21B, OSGEP, RPS13P8, CKAP2L,
GGCX, NXF1, ENSG00000262001, CEP78, RAP1B, ANXA2, MRPS30-DT, CFAP119, DYNLT2, PNOC, CLTA, SNAP25, FCHO2, TUBA3FP, SRGAP2, SLC16A2, CD274, CHUK, BORCS7, GTPBP6, SRCAP-AS1, AC007250.1, RABL6, ESF1, GIPC2
